# Hematopoietic Cell Lineage: B-cell (mouse)

Organism: Homo sapiens
Source: Enrichr library Elsevier Pathway Collection
Set type: genes taking part in a curated pathway
Resource: http://www.transgene.ru/disease-pathways/

Genes (49):
- IGLL1 (immunoglobulin lambda like polypeptide 1)
- SLAMF1 (signaling lymphocytic activation molecule family member 1)
- BMP2 (bone morphogenetic protein 2)
- ANGPT2 (angiopoietin 2)
- KITLG (KIT ligand)
- LYN (LYN proto-oncogene, Src family tyrosine kinase)
- CD34 (CD34 molecule)
- ITGA2 (integrin subunit alpha 2)
- M_LY6A
- CCN3 (cellular communication network factor 3)
- IL2RA (interleukin 2 receptor subunit alpha)
- DNTT (DNA nucleotidylexotransferase)
- SPN (sialophorin)
- ALCAM (activated leukocyte cell adhesion molecule)
- IKZF1 (IKAROS family zinc finger 1)
- PTPRC (protein tyrosine phosphatase receptor type C)
- TCF12 (transcription factor 12)
- CD48 (CD48 molecule)
- CD19 (CD19 molecule)
- SPI1 (Spi-1 proto-oncogene)
- IL7 (interleukin 7)
- EBF1 (EBF transcription factor 1)
- CD24 (CD24 molecule)
- CD27 (CD27 molecule)
- GFI1 (growth factor independent 1 transcriptional repressor)
- RAG1 (recombination activating 1)
- ID2 (inhibitor of DNA binding 2)
- VPREB1 (V-set pre-B cell surrogate light chain 1)
- CD79B (CD79b molecule)
- WNT3A (Wnt family member 3A)
- ANGPT1 (angiopoietin 1)
- SOX17 (SRY-box transcription factor 17)
- CD79A (CD79a molecule)
- IL4R (interleukin 4 receptor)
- KIT (KIT proto-oncogene, receptor tyrosine kinase)
- CEBPA (CCAAT enhancer binding protein alpha)
- ID3 (inhibitor of DNA binding 3)
- BLNK (B cell linker)
- NOTCH1 (notch receptor 1)
- RAG2 (recombination activating 2)
- IL7R (interleukin 7 receptor)
- HOXB4 (homeobox B4)
- FLT3 (fms related receptor tyrosine kinase 3)
- m_Ighm
- BMI1 (BMI1 proto-oncogene, polycomb ring finger)
- TCF3 (transcription factor 3)
- FNIP1 (folliculin interacting protein 1)
- IL4 (interleukin 4)
- PAX5 (paired box 5)
